microRNA set: GO0008486 diphosphoinositol polyphosphate diphosphatase activity
Species: Mus musculus
Database: miEAA, miRWalk GO mature

microRNAs (4):
- mmu-miR-301b-3p
- mmu-miR-26a-5p
- mmu-miR-19b-3p
- mmu-miR-340-5p
